Organism: Homo sapiens
Source: Harmonizome dataset GeneRIF Biological Term Annotations
Set type: biological term
Association: gene-biological term associations from literature-supported statements describing functions of genes
Measurement: association by literature curation

Genes (19):
ADIPOQ ALK AR BRAF DKK1 F2 FABP4 GH1 GRM1 HOXB1 IGF1 IL15 MC1R MTHFR NRAS PCNA RBP4 TNF VEGFA

Gene list: trunk
Cylindric portion of the dendrite, directly stemming from the perikaryon, and carrying the dendritic spines. (Gene Ontology, GO_0043198)
